therapeutic
Homo sapiens, Harmonizome dataset GeneRIF Biological Term Annotations

Set type: biological term
Association: gene-biological term associations from literature-supported statements describing functions of genes
Measurement: association by literature curation

Genes (1720):
A4GALT, ABCA3, ABCB1, ABCC10, ABCC3, ABCC4, ABCC5, ABCC8, ABCD2, ABCG2, ABHD6, ABI3, ABL1, ACADVL, ACE2, ACHE, ACKR2, ACKR3, ACLY, ACP3, ACTL6A, ACVR1, ACVRL1, ADA, ADAM10,
ADAM12, ADAM17, ADAM8, ADAM9, ADAMTS13, ADAMTS18, ADAR, ADGRE3, ADIPOQ, ADM, ADORA2A, ADORA2B, ADORA3, ADRA2C, ADRB1, ADRB2, AFP, AGER, AGR2, AGT, AGXT, AHR, AHSG, AIFM1, AIMP1,
AIMP2, AIP, AKIP1, AKR1B1, AKR1C3, AKT1, AKT2, AKTIP, ALCAM, ALDH1A1, ALDH2, ALG10B, ALK, ALKBH3, ALKBH7, ALKBH8, ALOX12, ALOX15, ALPP, AMACR, AMHR2, ANAPC2, ANGPT1, ANGPT2, ANO1,
ANPEP, ANTXR1, ANXA1, ANXA10, ANXA2, ANXA2R, ANXA3, ANXA5, ANXA7, AOC3, APAF1, APC, APEX1, APLN, APOA1, APOA2, APOE, APOH, APP, AQP1, AQP2, AQP4, AQP5, AQP8, AR,
AREG, ARF6, ARHGAP35, ARHGDIA, ARHGDIB, ARHGEF5, ARL6IP5, ARMC8, ARNT, ARSA, ARTN, ASAH1, ASAP1, ASIC1, ASNS, ASPN, ATAD2, ATF6, ATG4B, ATIC, ATM, ATP13A2, ATP1A3, ATP2A2, ATXN1,
ATXN3, AURKA, AURKB, AXL, B2M, B3GNT8, B4GALNT2, B4GALT2, BACE1, BACE2, BAG1, BAG3, BAMBI, BAP1, BATF2, BAX, BBC3, BCAT1, BCL11B, BCL2, BCL2A1, BCL2L1, BCL2L11, BCL3, BCL6,
BCR, BDKRB1, BDNF, BECN1, BEST1, BIK, BIRC5, BIRC7, BLID, BLTP2, BMAL1, BMI1, BMP2, BMP4, BMP6, BMP7, BMPR2, BRAF, BRCA1, BRD2, BRD4, BSG, BST1, BTC, BTG1,
BTK, BTLA, BUB1B, C1GALT1C1, C1QBP, C5AR1, CA12, CA9, CACYBP, CADM2, CAMK2D, CAMP, CAPN1, CAPN10, CAPNS1, CASP1, CASP3, CASP7, CASP8, CASP9, CAT, CAV1, CBR1, CBX1, CCL18,
CCL2, CCL20, CCL5, CCN2, CCN3, CCNB1, CCND1, CCNE1, CCR2, CCR6, CCR7, CCR9, CD14, CD151, CD200, CD24, CD274, CD33, CD34, CD36, CD37, CD38, CD4, CD40, CD40LG,
CD44, CD47, CD5, CD55, CD59, CD6, CD69, CD74, CD80, CD83, CD8A, CD99, CDC20, CDC25A, CDC42, CDCP1, CDH1, CDH11, CDH17, CDH2, CDH4, CDH5, CDK11B, CDK2, CDK4,
CDK5, CDK5R1, CDK6, CDK9, CDKN1A, CDKN1B, CDKN1C, CDKN2A, CDO1, CDX2, CEACAM6, CEBPB, CEBPD, CENPF, CENPH, CENPW, CEP43, CEP55, CEP57, CFH, CFHR1, CFI, CFLAR, CFP, CFTR,
CHEK1, CHFR, CHGA, CHI3L1, CHL1, CHMP3, CHRM4, CHRNA1, CHRNA7, CHUK, CIAPIN1, CIB1, CIP2A, CIRBP, CKS1B, CLCN3, CLDN1, CLDN11, CLDN3, CLDN4, CLEC11A, CLEC1B, CLEC4E, CLU, CMPK1,
CNGB3, CNOT1, CNR1, CNR2, CNTFR, COL18A1, COMMD1, COMP, COMT, COPS5, CPM, CPSF4, CREB1, CREB3, CRELD2, CRKL, CRLF2, CRP, CRYAB, CSF1, CSF2, CSF3, CSPG4, CST3, CST6,
CTLA4, CTNNAL1, CTNNB1, CTNNBIP1, CTNND1, CTSB, CTSL, CTSS, CTTN, CX3CL1, CXCL1, CXCL10, CXCL12, CXCL13, CXCL16, CXCL2, CXCL8, CXCR1, CXCR2, CXCR3, CXCR4, CXXC5, CYP19A1, CYP1A1, CYP1A2,
CYP2B6, CYP2C19, CYP2C8, CYP2C9, CYP2D6, CYP2E1, CYP3A4, CYP3A5, CYSLTR1, CYSLTR2, DAB2IP, DACH1, DAO, DAPK1, DBH, DCC, DCD, DCK, DDAH2, DDIT3, DDR1, DDR2, DDX5, DEFA1, DEFA3,
DEFB1, DEK, DFFA, DGAT1, DHH, DIABLO, DICER1, DISC1, DLC1, DLK1, DLL4, DMPK, DMRT1, DMRT3, DNM2, DNMT1, DNMT3A, DOCK2, DOCK8, DOT1L, DPP4, DRD1, DRD2, DRD3, DROSHA,
DSPP, DUSP1, DUSP21, DUT, DVL2, DYSF, E2F1, E2F3, E2F7, ECT2, EDN1, EDNRA, EDNRB, EEF1A2, EEF2K, EFEMP2, EFNA1, EFNB1, EFNB2, EGF, EGFL7, EGFR, EGLN1, EGLN3, EGR1,
EI24, EIF2A, EIF2AK3, EIF3B, EIF3C, EIF4E, EIF4EBP1, ELAVL1, ELF3, ELMO1, ELOVL6, ELP1, EML4, ENG, ENO2, ENPP3, ENTPD1, EP400, EPAS1, EPCAM, EPHA2, EPHA3, EPHA4, EPHB4, EPO,
ERBB2, ERBB3, ERBB4, ERCC1, ERG, ERO1A, ERVW-1, ESM1, ESR1, ESR2, ESRRA, ETS1, ETV4, ETV6, EXOC5, EYA4, EZH2, EZR, F10, F11R, F13B, F2, F2R, F2RL1, F3,
F7, F8, F9, FAAH, FABP5, FABP9, FADD, FAS, FASLG, FASN, FAT1, FBN1, FBXL17, FBXW7, FBXW8, FCGR2B, FCGR3A, FCGRT, FCN3, FDPS, FFAR1, FGF1, FGF10, FGF2, FGF7,
FGFR1, FGFR2, FGFR3, FGFR4, FGL2, FHIT, FLCN, FLOT1, FLT1, FLT3, FLT3LG, FLT4, FMR1, FOLH1, FOSL1, FOXA1, FOXA2, FOXC1, FOXM1, FOXO1, FOXO3, FOXO4, FOXP3, FRMD4A, FSCN1,
FST, FTH1, FZD7, GABRA3, GADD45B, GADD45G, GAL, GALNT14, GALR1, GAP43, GAS5, GATA1, GATA2, GBP1, GCG, GCLC, GDF15, GDF2, GDNF, GEMIN2, GFI1, GFPT2, GGCX, GH1, GHR,
GHRHR, GHRL, GJA1, GJB2, GKN2, GLB1, GLI1, GLI2, GLI3, GLMN, GLO1, GLS, GLS2, GNA13, GNA15, GNAQ, GNAS, GOLGA2, GOLM1, GOLPH3, GP2, GPBAR1, GPER1, GPI, GPNMB,
GPX1, GPX3, GRB7, GRK6, GRM1, GRM5, GRN, GRPR, GSK3A, GSK3B, GSN, GSTM1, GSTP1, GSTT1, GUCY2F, HABP2, HAPLN1, HAS2, HAVCR1, HAVCR2, HAX1, HBA1, HBD, HBEGF, HCAR2,
HCN1, HDAC1, HDAC2, HDAC5, HDAC6, HEXA, HEXB, HEXIM1, HEY1, HFE, HGF, HGS, HHEX, HIF1A, HK2, HLA-G, HLF, HLX, HMGA1, HMGA2, HMGB1, HMGN5, HMMR, HMOX1, HNF4A,
HNRNPK, HNRNPM, HOTAIR, HOXA1, HOXA5, HOXB7, HOXD9, HP, HPGD, HPR, HPSE, HRAS, HRH3, HS3ST2, HSD11B1, HSD17B10, HSF1, HSF2, HSP90AA1, HSP90AA2P, HSP90AB1, HSP90B1, HSPA13, HSPA1A, HSPA4,
HSPA5, HSPB1, HSPB6, HTATIP2, HTR1A, HTR2A, HTR3A, HTR6, HTR7, HTRA2, HTT, ICAM1, ICAM2, ICOS, ID1, ID2, ID4, IDE, IDH1, IDH2, IDO1, IFNA2, IFNB1, IFNG, IFNL1,
IFNL2, IFNL3, IFT38, IGF1, IGF1R, IGF2, IGF2BP2, IGFBP2, IGFBP3, IGFBP7, IGL, IGLC2, IHH, IKBKE, IKBKG, IL10, IL11, IL13RA2, IL15, IL17A, IL18, IL18BP, IL1A, IL1B, IL1RN,
IL20, IL21, IL21R, IL22, IL23A, IL24, IL27, IL27RA, IL2RA, IL3, IL32, IL33, IL33R, IL3RA, IL5, IL6, IL6ST, ILK, IMPDH1, IMPDH2, ING1, ING3, ING4, INPP5D, INPPL1,
INS, IQGAP1, IQSEC1, IRAK2, IRF2, IRF3, IRF4, IRF5, IRF8, IRS1, ISX, ITCH, ITGA4, ITGA6, ITGAV, ITGB2, ITGB3, ITGB4, ITGB6, ITGB7, ITIH4, ITK, ITPR3, JAK2, JAM3,
JMJD6, JTB, JUN, JUNB, KAT2B, KAT5, KCNC4, KCNH1, KCNH2, KCNJ11, KCNJ2, KCNK5, KCNK9, KCNMB4, KCNN2, KCNN4, KCNQ1, KCTD9, KDM1A, KDM4B, KDM6B, KDR, KEAP1, KIF11, KIF14,
KIF21B, KIF23, KIR3DL2, KISS1, KIT, KITLG, KL, KLB, KLF2, KLF4, KLF6, KLF8, KLK13, KLK3, KLK6, KLK8, KLRG1, KLRK1, KMT2A, KMT5A, KRAS, KRT17, KRT8, L1CAM, LACRT,
LAMB3, LAMC2, LATS1, LCN2, LCP1, LDHB, LDLR, LECT2, LEP, LEPR, LGALS1, LGALS2, LGALS3, LGALS3BP, LGALS9, LGMN, LGR4, LGR5, LHX1, LHX4, LIF, LILRB2, LIMK1, LIMS1, LIMS2,
LIN28A, LINC00473, LMNA, LMNB1, LOX, LOXL1, LOXL2, LPA, LPAR2, LPAR3, LRP1, LRP5, LRRC1, LRRK2, LRRTM3, LTB4R, LTB4R2, LTBR, LTF, LY96, LYN, MACC1, MAD2L1, MADD, MAFA,
MAGEA3, MAGEA4, MANF, MAOA, MAP2K1, MAP2K2, MAP2K4, MAP3K1, MAP3K11, MAP3K14, MAP3K2, MAP3K7, MAP4K4, MAPK1, MAPK12, MAPK14, MAPK3, MAPK7, MAPK8, MAPRE1, MAPT, MARCKS, MAS1, MBD4, MBL2,
MBP, MC4R, MCAM, MCL1, MCM2, MCTS1, MDK, MDM2, MDM4, MECOM, MED19, MELK, MEN1, MEOX2, MERTK, MESD, MET, MFGE8, MFN2, MGAT5, MGMT, MGRN1, MIA, MIF, MIR1-1,
MIR100, MIR107, MIR10A, MIR122, MIR125A, MIR125B1, MIR126, MIR129-1, MIR129-2, MIR130B, MIR133A1, MIR136, MIR138-1, MIR138-2, MIR139, MIR140, MIR142, MIR143, MIR145, MIR146A, MIR146B, MIR148A, MIR148B, MIR150, MIR152,
MIR153-1, MIR153-2, MIR155, MIR15A, MIR15B, MIR16-1, MIR17HG, MIR181A1, MIR181A2, MIR181B1, MIR182, MIR186, MIR18A, MIR191, MIR192, MIR195, MIR199A1, MIR199B, MIR200A, MIR200B, MIR200C, MIR205, MIR21, MIR210, MIR214,
MIR217, MIR221, MIR222, MIR223, MIR23A, MIR26A1, MIR26B, MIR27A, MIR27B, MIR2909, MIR29A, MIR301B, MIR30A, MIR30C1, MIR340, MIR34A, MIR34B, MIR375, MIR383, MIR421, MIR423, MIR449A, MIR449B, MIR451A, MIR452,
MIR454, MIR483, MIR485, MIR497, MIR502, MIR503, MIR506, MIR519A1, MIR542, MIR618, MIR639, MIR661, MIR663A, MIR675, MIR7-1, MIR708, MIR98, MIRLET7A1, MIRLET7A3, MIRLET7C, MLC1, MLH1, MME, MMP1, MMP10,
MMP12, MMP13, MMP14, MMP2, MMP3, MMP7, MMP9, MPL, MPO, MPZL1, MRE11, MRTFA, MS4A1, MSH5, MSI1, MSLN, MST1R, MTA1, MTA2, MTDH, MTHFD2, MTOR, MUC1, MUC16, MUC4,
MUC5AC, MUC5B, MUCL1, MUSK, MX2, MYB, MYBL2, MYC, MYCN, MYD88, MYEOV, MYLKP1, MYO18B, MYOC, NAMPT, NANOG, NAV3, NCAM1, NCEH1, NCOA3, NCR3, NCR3LG1, NDN, NDRG1, NDRG2,
NECTIN4, NEDD8, NEDD9, NEK2, NES, NEU3, NEUROG3, NEWENTRY, NF2, NFE2L2, NFIL3, NFKB1, NGF, NGFR, NINL, NIPAL4, NLK, NLRP3, NMU, NNMT, NOB1, NOD2, NOL3, NOS1AP, NOS2,
NOS3, NOTCH1, NOTCH2, NOTCH3, NOTCH4, NOX4, NOX5, NPPB, NPY, NPY5R, NQO1, NR1H2, NR1H3, NR1H4, NR1I2, NR2C2, NR3C1, NR3C2, NR4A2, NR5A1, NR5A2, NRAS, NRG1, NRG4, NRP2,
NSD3, NTRK1, NTRK2, NTRK3, NTS, NUB1, NUF2, NUMB, NUTM1, OASL, ODC1, ONECUT1, OPRM1, ORAI1, ORAI3, OSMR, OXER1, P2RX7, P2RY2, P2RY6, P4HA2, P4HB, PAEP, PAK1, PAK4,
PALB2, PARG, PARP1, PAX2, PAX6, PBK, PBX2, PCMT1, PCSK9, PDCD1, PDE4A, PDE4B, PDE5A, PDGFB, PDGFD, PDGFRA, PDIA2, PDK1, PDK3, PDPK1, PDPN, PDX1, PEAK1, PEBP1, PECAM1,
PELP1, PF4, PFN1, PGF, PGR, PHB1, PHEX, PHLDA1, PHLDA3, PHLPP1, PI4KA, PI4KB, PIAS3, PID1, PIGR, PIGU, PIK3CA, PIK3CB, PIK3CD, PIK3CG, PIK3R1, PIK3R3, PIM1, PIN1, PINK1,
PIP, PKD1, PKM, PKN3, PLA2G10, PLA2G2A, PLA2G4A, PLAU, PLAUR, PLCB2, PLCG2, PLCZ1, PLD2, PLG, PLK1, PLS3, PLXDC1, PMAIP1, PMEL, PML, PNCK, PNPLA3, PNPT1, POFUT1, POLQ,
POSTN, POT1, POU5F1, PPARA, PPARD, PPARG, PPARGC1A, PPIA, PPME1, PPP1R1B, PPP1R3C, PPP2CA, PPP2R2A, PPP2R2B, PRAF2, PRDM1, PRDM14, PRDX1, PRKAA1, PRKAB2, PRKACA, PRKAG1, PRKCA, PRKCB, PRKCD,
PRKCE, PRKCG, PRKCI, PRKCQ, PRKCZ, PRKD1, PRKDC, PRKN, PRL, PRLR, PRMT1, PRMT5, PRMT6, PRND, PRNP, PROC, PROCR, PROK1, PROM1, PROX1, PSCA, PSD4, PSEN1, PSMD10, PSME1,
PTEN, PTGDR2, PTGER2, PTGER3, PTGER4, PTGIR, PTGIS, PTGS1, PTGS2, PTH1R, PTHLH, PTK2, PTK2B, PTK6, PTK7, PTP4A3, PTPA, PTPN1, PTPN11, PTPN12, PTPN3, PTPN6, PTPRA, PTPRC, PTPRD,
PTPRO, PTTG1, PTTG1IP, PURA, PXN, QPCT, RAB14, RAB38, RAB4A, RAC1, RACK1, RAF1, RAI1, RALBP1, RAN, RAP1GDS1, RARA, RASA1, RASGRP3, RASSF1, RB1, RBM3, RBM38, RBM4, RBP4,
RCAN1, RCHY1, RDH12, REEP6, REG4, RELA, RELN, REPS2, RET, RETN, RGS2, RHBDF1, RHO, RHOA, RHOB, RHOC, RHOD, RHOJ, RICTOR, RIPK1, RIPK3, RIPK4, RLN2, RNF185, RNF19A,
RNF2, RNF7, ROBO1, ROBO4, ROCK1, ROCK2, ROR2, RORB, RORC, RPE65, RPGR, RPL23, RPS15A, RPS2, RPS3, RPS6KA3, RPS6KB1, RPSA, RRAS, RRM1, RRM2, RRM2B, RSF1, RSPO1, RUNX1,
RUNX1T1, RUNX2, RUNX3, RYR1, S100A1, S100A10, S100A4, S100B, S100P, S1PR1, S1PR2, SAA1, SALL2, SAT1, SATB1, SCARB1, SCD, SCGB1A1, SCIN, SCNN1A, SCNN1D, SCTR, SDCBP, SDHB, SEC62,
SELE, SELENOP, SELPLG, SEMA3F, SERPINA1, SERPINA4, SERPINB2, SERPINE1, SERPINF1, SET, SFN, SFRP1, SGCE, SGK1, SGO1, SGPL1, SGTA, SH2D1A, SH3GL2, SH3RF1, SHC3, SHH, SIAH1, SIAH2, SIGLEC9,
SIGMAR1, SIN3B, SIRPA, SIRT1, SIRT2, SIX1, SKI, SKP2, SLAMF7, SLC10A2, SLC11A2, SLC12A2, SLC12A5, SLC14A2, SLC16A1, SLC16A4, SLC18A2, SLC19A1, SLC22A13, SLC22A17, SLC26A3, SLC29A1, SLC29A2, SLC2A1, SLC2A11,
SLC2A4, SLC2A8, SLC30A8, SLC31A1, SLC39A4, SLC39A6, SLC39A9, SLC4A1, SLC4A11, SLC52A3, SLC5A2, SLC5A5, SLC5A7, SLC5A8, SLC6A3, SLC6A4, SLC7A11, SLC7A5, SLC7A6, SLC9A1, SLCO1B1, SLIT2, SLPI, SMAD1, SMAD3,
SMAD4, SMAD5, SMAD7, SMAD9, SMARCA4, SMARCB1, SMC1A, SMN1, SMN2, SMO, SMYD2, SMYD3, SNAI1, SNAI2, SNCA, SND1, SNRPE, SOD1, SOD2, SORL1, SORT1, SOST, SOX10, SOX17, SOX2,
SOX4, SP1, SPAG9, SPARC, SPHK1, SPHK2, SPI1, SPINK1, SPINT1, SPINT2, SPOCK1, SPON1, SPP1, SPRED1, SPRED2, SPRY2, SQSTM1, SRC, SRCIN1, SRD5A1, SREBF1, SRF, SRGN, SRPK1, SRPK2,
SRSF2, SS18, SSBP1, SSH2, SSRP1, SSTR1, SSTR2, SSTR3, SSTR4, SSTR5, SSX1, STAB1, STAG2, STAT1, STAT3, STAT5A, STAT5B, STAT6, STEAP1, STEAP2, STIM1, STIP1, STK11, STMN1, STRN,
STUB1, STYK1, SUDS3, SULT2A1, SYK, SYN1, SYNCRIP, SYNJ1, TACR1, TACSTD2, TAFAZZIN, TAGLN, TAGLN2, TAL1, TARDBP, TAX1BP3, TBK1, TBL1XR1, TBX21, TBXAS1, TBXT, TCF3, TCF7L2, TCTN1, TEK,
TERT, TF, TFAM, TFAP2C, TFCP2, TFE3, TFEB, TFF2, TFF3, TFG, TFPI, TFR2, TFRC, TGFB1, TGFB2, TGFB3, TGFBI, TGM1, TGM2, TH, THBD, THBS1, THY1, TIAM1, TIGAR,
TIMP1, TIMP3, TK1, TKTL1, TLR2, TLR3, TLR4, TLR5, TLR7, TLR9, TMBIM6, TMEM8B, TMSB4X, TNC, TNF, TNFAIP3, TNFAIP8, TNFRSF10B, TNFRSF11A, TNFRSF11B, TNFRSF12A, TNFRSF13C, TNFRSF14, TNFRSF19, TNFRSF1A,
TNFRSF1B, TNFRSF6B, TNFRSF8, TNFSF10, TNFSF11, TNFSF12, TNFSF13, TNFSF13B, TNFSF15, TNKS, TOP1, TOP2A, TP53, TP53COR1, TP63, TP73, TPD52, TPH1, TPH2, TPMT, TPT1, TPX2, TRAF6, TRAPPC4, TRAT1,
TREM2, TRIB3, TRIM24, TRIM27, TRIM63, TRIM68, TRIM72, TRPC3, TRPC6, TRPM2, TRPV1, TRPV2, TRPV3, TRPV4, TSLP, TSPO, TTK, TTR, TUBB, TUBB1, TUBB3, TWIST1, TWIST2, TXN, TXN2,
TXNIP, TYK2, TYMP, TYMS, UBASH3B, UBC, UBD, UBE2C, UBE2S, UBE3A, UBQLN2, UBR5, UCA1, UCHL1, UCP2, UCP3, UGT1A4, UHRF1, UMOD, UNC93B1, UNG, USP17L9P, USP22, USP25, USP28,
USP37, VAMP8, VAV3, VCAM1, VCP, VDAC1, VDR, VEGFA, VEGFC, VHL, VIM, VIP, VKORC1, VMP1, VPS4B, VTCN1, VTRNA2-1, WEE1, WFDC2, WIF1, WNT1, WNT2, WNT2B, WNT3A, WNT5A,
WT1, WWOX, XBP1, XIAP, XPO1, XRCC5, YAP1, YES1, YWHAZ, YY1, ZAP70, ZBTB16, ZC3H12A, ZC3H12C, ZEB1, ZFP36, ZNF148, ZNF217, ZNRF3, ZYX
